TGIF2 (TGFB induced factor homeobox 2)
Homo sapiens, ChEA3 tissue library, endocrine glands

Content: genes co-expressed with the factor in samples of this tissue

Co-expressed genes (300):
FAM193A, BOD1, SNX16, RNF113B, TADA2B, SF3A1, GS1-393G12.13, THAP11, FDX1P1, AC016712.2, EXOC1, RPL17P44, PAGR1, ATP6V0A4, AC026271.5, MPV17L2, GTPBP1, MID2, ZP1, SAP30, CCDC121, ANP32BP1, FRG2C, NECAB1, AGPAT5,
TBX21, PCYT1B, RP11-64B16.2, SIM2, RARA, APOOP5, RNF44, NDE1P2, FRG1GP, SKIDA1, EPS15L1, ST13P18, SPINK2, OSBPL9, EZHIP, ZNF723, SLC12A3, THAP8, USP49, CBARP, CEP19, LARS2, SLC25A14P1, FOXF1, KRT18P55,
REC8, RBM46, HMGB1P21, MKRN3, TEX14, STRA8, RP11-726G23.12, RP1-273G13.1, TMEM87B, CTD-2132H18.5, SEPTIN10P1, KRT18P65, TLK2P1, CCL3L1, RPS8P10, RP11-61N20.3, KRT18P25, ZSCAN5B, OTX2, KRT16P3, KLHL32, RP1-321E8.5, KRT18P16, NUCKS1P1, RP11-458F8.3,
KRT18P46, TRIM60P13, OR2R1P, FABP5P11, KRT18P38, RP11-292B8.2, AC005255.5, CLEC14A, AK4P6, MEIOB, TPTE2P3, GAPDHP32, SHLD2P1, ST13P2, DNAH12, RP11-123C21.2, RP11-50D9.1, GCKR, MARCHF8, CTH, ABHD10, PLEKHM1, ZC2HC1B, ATF4P3, AC092718.1,
CXXC4, MXRA5Y, GID8, LGALS14, SPDL1, RAB3A, IRX5, KLF17, ACTR5, CORT, MTND5P13, ADGRD2, C2orf76, GPAT2, PEX19, ACY3, WHR1B, RP11-983G14.3, TENT5B, ERVFRD-1, UPF3B, SUFU, CNTN5, BCLAF1P1, UBXN1,
YTHDF1, ELK1, RPL21P10, CPEB3, RPL21P119, IGSF5, ANKRD30BP1, FBRSL1, ALOXE3, CHN1, RP11-67P15.1, CCSER2, AC006116.27, RP11-1396O13.2, BRPF3, BIK, MED21, IP6K1, YTHDC1, ZFTRAF1, CEP63, KBTBD3, C17orf100, LYRM1, CYCSP45,
FAHD1, CCL3, RP11-543P15.1, OTUD7A, ITPRIPL1, SOX15, FKBP15, GRIN3B, ANKRD13C, CDX1, XAGE5, PKD2L2, HPS5, TRIM37, BRD7P2, STX3, CNNM4, MANEAL, ASXL1, SIRT4, RMND5A, UTP14A, UBE2FP3, TCP11L1, SACK1G,
HIVEP3, KTI12, OSBPL5, SMARCAL1, RP11-549L6.2, RPS24P8, RP11-1259L22.2, RPL31P15, FAM181B, CRIPTO, YBX2, RGR, CLPS, PDLIM2, ACVR2A, LYSMD3, HIGD1AP12, RPS2P6, HIC2, TIGD2, LDHC, RP1-159M24.1, TRIM71, CTNNA2, G3BP2,
SPANXN1, SPATA25, GDF11, TMEM185A, RP11-346D6.4, OGFOD3, SEC11B, PRSS42P, SLC18B1, XRCC6P1, ZNF735, ZSCAN4, FOXN1, CH17-60O17.11, IGHVII-44-2D, PDIA3P1, SOCS1, FAM135A, AMDHD2, MB21D2, AP002381.2, MS4A5, CNOT7P1, DUSP7, OOEP,
GOLGA6L7, RNASEH1P1, GRN, RAB28, SLC7A3, MAML1, AC125232.1, BACH1, GRK7, ANKRD20A9P, NR1D2, RAB22A, RAE1, NUDT18, STK33P1, MAPK12, YIPF7, THAP4, ATF4P1, ATF4P2, RAB24, NEU4, MAP1LC3B, RPL31P61, TEAD1,
DAW1, SMARCD3, CRY1, VN1R1, LIG4, SLC35G2, SLC52A1, FAM168B, PCGF5, NPTN, FCRL1, TLE1P1, CDAN1, SLC25A1P1, SHLD3, ARMCX1, ZNF725P, CATSPER2, GRIP1, CDHR2, GNPDA1, RNF145, PSMA8, CREBRF, RPIA,
EMD, ST13P4, BCORL1, PSMC1P11, RP11-188I24.1, MSTN, PPARA, TSSC4, USH2A, RP11-1016B18.1, RP11-357G3.1, AC068134.10, CEP164, RPL14P1, AC138645.2, RP11-2C24.5, RP11-325E14.5, FGF20, ENO1P1, ZNF165, SP4, TMEM177, RPL12P14, GAR1, RP11-692C23.1
